Organism: Mus musculus
Source: MSigDB 2026.2.Mm, GO biological process

Members (72):
- Ache (acetylcholinesterase)
- Agtr1a (angiotensin II receptor, type 1a)
- Als2 (alsin Rho guanine nucleotide exchange factor)
- Anxa2 (annexin A2)
- Ap1ar (adaptor-related protein complex 1 associated regulatory protein)
- Arap1 (ArfGAP with RhoGAP domain, ankyrin repeat and PH domain 1)
- Arfgef2 (ARF guanine nucleotide exchange factor 2)
- Atp6v0a2 (ATPase, H+ transporting, lysosomal V0 subunit A2)
- Atp6v0b (ATPase, H+ transporting, lysosomal V0 subunit B)
- Atp6v0c (ATPase, H+ transporting, lysosomal V0 subunit C)
- Atp6v0d1 (ATPase, H+ transporting, lysosomal V0 subunit D1)
- Atp6v0e (ATPase, H+ transporting, lysosomal V0 subunit E)
- Atp6v1a (ATPase, H+ transporting, lysosomal V1 subunit A)
- Atp6v1c1 (ATPase, H+ transporting, lysosomal V1 subunit C1)
- Atp6v1d (ATPase, H+ transporting, lysosomal V1 subunit D)
- Atp6v1f (ATPase, H+ transporting, lysosomal V1 subunit F)
- Atp6v1g1 (ATPase, H+ transporting, lysosomal V1 subunit G1)
- Atp6v1h (ATPase, H+ transporting, lysosomal V1 subunit H)
- Caly (calcyon neuron-specific vesicular protein)
- Caml (calcium modulating ligand)
- Chmp5 (charged multivesicular body protein 5)
- Ctsd (cathepsin D)
- Dab2 (disabled 2, mitogen-responsive phosphoprotein)
- Ece1 (endothelin converting enzyme 1)
- Ehd3 (EH-domain containing 3)
- Eps15 (EGFR pathway substrate 15)
- Gria1 (glutamate receptor, ionotropic, AMPA1 (alpha 1))
- Gria2 (glutamate receptor, ionotropic, AMPA2 (alpha 2))
- Gria3 (glutamate receptor, ionotropic, AMPA3 (alpha 3))
- Grin2a (glutamate receptor, ionotropic, NMDA2A (epsilon 1))
- Ide (insulin degrading enzyme)
- Inpp5f (inositol polyphosphate-5-phosphatase F)
- Kif16b (kinesin family member 16B)
- Lamtor1 (late endosomal/lysosomal adaptor, MAPK and MTOR activator 1)
- Ldlr (low density lipoprotein receptor)
- Lmtk2 (lemur tyrosine kinase 2)
- Nsf (N-ethylmaleimide sensitive fusion protein)
- Nsg1 (neuron specific gene family member 1)
- Nsg2 (neuron specific gene family member 2)
- Optn (optineurin)
- Pcsk9 (proprotein convertase subtilisin/kexin type 9)
- Pex1 (peroxisomal biogenesis factor 1)
- Pex10 (peroxisomal biogenesis factor 10)
- Pex12 (peroxisomal biogenesis factor 12)
- Pex13 (peroxisomal biogenesis factor 13)
- Pex14 (peroxisomal biogenesis factor 14)
- Pex2 (peroxisomal biogenesis factor 2)
- Pex26 (peroxisomal biogenesis factor 26)
- Pex5 (peroxisomal biogenesis factor 5)
- Pex6 (peroxisomal biogenesis factor 6)
- Pheta1 (PH domain containing endocytic trafficking adaptor 1)
- Pheta2 (PH domain containing endocytic trafficking adaptor 2)
- Popdc1 (popeye domain cAMP effector 1)
- Psen1 (presenilin 1)
- Psen2 (presenilin 2)
- Ptpn1 (protein tyrosine phosphatase, non-receptor type 1)
- Ptpn2 (protein tyrosine phosphatase, non-receptor type 2)
- Rab11b (RAB11B, member RAS oncogene family)
- Rab29 (RAB29, member RAS oncogene family)
- Ramp3 (receptor (calcitonin) activity modifying protein 3)
- Rep15 (RAB15 effector protein)
- Scrib (scribbled planar cell polarity)
- Snca (synuclein, alpha)
- Snx16 (sorting nexin 16)
- Snx17 (sorting nexin 17)
- Snx27 (sorting nexin family member 27)
- Snx31 (sorting nexin 31)
- Sorl1 (sortilin-related receptor, LDLR class A repeats-containing)
- Tbc1d16 (TBC1 domain family, member 16)
- Trat1 (T cell receptor associated transmembrane adaptor 1)
- Usp9x (ubiquitin specific peptidase 9, X chromosome)
- Vamp3 (vesicle-associated membrane protein 3)

Set: GOBP_RECEPTOR_RECYCLING
receptor recycling
Exact source: GO:0001881
